Signature: Stomach_Hofsli05_30genes
Species: Homo sapiens
Database: GeneSigDB
Description: Table 2b. Genes significantlya regulated by (b) gastrin and not by HGF and (c) HGF and not by gastrin HGF=hepatocyte growth factor. a Significantly (P0.05) differentially expressed genes with a microarray ratio <0.8 or >1.25 using the two-step procedure outlined in the Materials and Methods section. b GenBank accession number. Listed are genes with functions relevant in cancer biology. The remaining genes with other or unknown functions are listed in Supplementary Data. The gastrin data are based on samples from two biological experiments  of which one sample was hybridised once  and the other twice. The HGF data are based on samples from two biological experiments  which both were hybridised twice. c Microarray ratio (treated/untreated cells).
Tissue: Stomach
Study organism: Human
Platform: Custom cDNA Array
Source paper: PMID 15846300, Table2b1

Genes (28):
IER2, EWSR1, MMP7, S100A3, SYK, HOXA1, RRM2, EGR3, IGFBP1, LIG3, AKAP13, RAD23A, CCL2, PPARG, LTBR, HDAC2, MCM3, BTG1, UBE3A, SERPINA5, RCN2, ST3GAL4, CDH6, CAMK2D, ERCC5,
FGF1, RAB8A, RCBTB2
